# TG(20:3n6/22:5(4Z,7Z,10Z,13Z,16Z)/18:3(9Z,12Z,15Z))

Organism: Homo sapiens
Source: Harmonizome dataset HMDB Metabolites of Enzymes
Set type: metabolite
Association: protein-metabolite associations by manual literature curation
Measurement: association by literature curation

Genes (34):
- APOA1 (apolipoprotein A1)
- APOA4 (apolipoprotein A4)
- APOA5 (apolipoprotein A5)
- APOB (apolipoprotein B)
- APOC3 (apolipoprotein C3)
- APOE (apolipoprotein E)
- CD36 (CD36 molecule (CD36 blood group))
- CEL (carboxyl ester lipase)
- CES1 (carboxylesterase 1)
- CETP (cholesteryl ester transfer protein)
- CPT1A (carnitine palmitoyltransferase 1A)
- CPT1B (carnitine palmitoyltransferase 1B)
- CPT2 (carnitine palmitoyltransferase 2)
- DGAT1 (diacylglycerol O-acyltransferase 1)
- DGAT2 (diacylglycerol O-acyltransferase 2)
- LIPA (lipase A, lysosomal acid type)
- LIPC (lipase C, hepatic type)
- LIPE (lipase E, hormone sensitive type)
- LIPF (lipase F, gastric type)
- LIPG (lipase G, endothelial type)
- LPL (lipoprotein lipase)
- MGLL (monoglyceride lipase)
- MOGAT1 (monoacylglycerol O-acyltransferase 1)
- MOGAT2 (monoacylglycerol O-acyltransferase 2)
- MOGAT3 (monoacylglycerol O-acyltransferase 3)
- MTTP (microsomal triglyceride transfer protein)
- P4HB (prolyl 4-hydroxylase subunit beta)
- PLB1 (phospholipase B1)
- PNLIP (pancreatic lipase)
- PNLIPRP1 (pancreatic lipase related protein 1)
- PNLIPRP2 (pancreatic lipase related protein 2 (gene/pseudogene))
- PNPLA3 (patatin like domain 3, 1-acylglycerol-3-phosphate O-acyltransferase)
- PNPLA4 (patatin like domain 4, phospholipase and triacylglycerol lipase)
- SLC27A1 (solute carrier family 27 member 1)

Link: http://www.hmdb.ca/metabolites/HMDB53922
